Organism: Homo sapiens
Source: Enrichr library Rare Diseases AutoRIF ARCHS4 Predictions
Set type: genes associated with a disease
Resource: https://amp.pharm.mssm.edu/geneshot/

Genes (200):
CD151 DAAM2 GLUD1 ACO2 SLC39A7 ARHGEF10L TMT1A ACAP3 MLEC CYB5R3 ADCY6 CHMP4B DYNLL2 YWHAG MYO1C PGM1 MINK1 PTPN11 SPTBN1 AP3D1 ADIPOR2 RAB5B ALDH4A1 LAMB2 PEX5
AGPAT2 BCL2L2 ATP2A2 TMBIM1 SMG5 EPAS1 AGAP3 GSN LAMP1 SELENOP CIDEC ZC3H7B TIMP2 ITPK1 BSG SREBF2 PLXND1 KIF13A THRA ZCCHC24 APOC1 DUSP3 ASPNAT SORT1 DNAJC5
RXRA MYO18A MGAT4B NFE2L1 C14orf180 SUPT6H MEGF8 AKT1 LRP1 SCARB2 GPRC5B PLXNB2 TBC1D9B H6PD RETSAT APLP2 CYFIP1 APOE MGLL TFE3 MAOB TAOK2 MRAS ARF3 ME1
ARHGEF11 OGDH KIAA0930 ATRN AOC3 TMEM129 AQP1 MTSS2 CEBPA ESRRA TPCN1 ARL8A NAGLU SLCO2B1 TMEM63B NACC2 INF2 ACADVL GAA PRKACA GRN PNPLA2 ZNF358 CLIP2 SLC12A4
DAB2IP FAM168A GNS ZBTB47 TNS2 CRTAP ALAD GANAB ATN1 PC DNAJB2 PSAP FAM168B KIF1C TMEM127 NFIX ABCA2 SLC38A10 CTNNA1 CLUH SDF4 ATXN7L3 ARHGAP35 TOLLIP PNPLA6
SPTAN1 STBD1 LSS CLPTM1 CNOT12 HTRA1 LPL COBL EPHX1 TLN2 GPAM FHL1 CUEDC1 ACP2 MPRIP MTARC2 ITGA7 DYNC1H1 NDRG2 TNS3 ABR DAG1 GRINA SIK2 CDC42BPB
GPT2 MAP4 LRP5 ANO6 NUCB1 POR HDLBP BOK TJP2 FADS2 LDHD TOM1L2 AGPAT3 ACO1 GPD1 CERS2 SEC61A1 MAN1B1 CTSZ ALDH2 PTPA PLD3 GPR107 CYP27A1 GNB1
SYNPO ACSS2 NOP9 NOMO1 ACACB TEF PACS2 MFN2 GNA11 PDXK SIRPA CTSF PLEKHM2 CRAT SLC66A2 FAM20C CTIF DGAT2 CTNND1 ALDH1L1 CTSD NDST1 CD81 NR1H3 MGAT1

Gene set: Wernicke-Korsakoff syndrome
